Organism: Caenorhabditis elegans
Source: WormBase development annotations

Genes expressed at this stage: WBPaper00040986 (103):
- alr-1 (Homeobox ARX homolog alr-1)
- aptf-4 (Transcription factor aptf-4)
- attf-2 (AT hook Transcription Factor family)
- attf-4 (AT hook-containing protein attf-4)
- B0310.2 (C2H2-type domain-containing protein;Putative zinc finger protein B0310.2)
- C25D7.10 (TPT domain-containing protein)
- C50F7.5 (Basic proline-rich protein)
- cdc-5L (Cell division cycle 5-like protein)
- ceh-21 (Homeobox protein ceh-21)
- ceh-27 (Homeobox domain-containing protein)
- ceh-32 (Homeobox protein ceh-32)
- ceh-36 (Homeobox protein ceh-36)
- ceh-41 (Homeobox domain-containing protein)
- ceh-43 (Homeobox domain-containing protein;Homeobox protein ceh-43)
- ceh-6 (Homeobox protein ceh-6)
- cep-1 (Transcription factor cep-1)
- cnd-1 (Neurogenic differentiation factor 1)
- cwn-1 (Protein Wnt-1)
- dhhc-10 (Palmitoyltransferase)
- die-1 (C2H2-type domain-containing protein)
- dpl-1 (Transcription factor dpl-1)
- dsl-1 (Delta-like protein dsl-1)
- dve-1 (Homeobox protein dve-1)
- eef-1A.1 (Elongation factor 1-alpha)
- egl-27 (Egg-laying defective protein 27;GATA-type domain-containing protein)
- egl-5 (Homeobox protein egl-5)
- elt-1 (GATA-type domain-containing protein;Transcription factor elt-1)
- elt-2 (Transcription factor elt-2)
- elt-6 (Transcription factor elt-6)
- elt-7 (Transcription factor elt-7)
- end-1 (GATA-type domain-containing protein)
- end-3 (GATA-type domain-containing protein)
- eor-1 (C2H2-type domain-containing protein;Zinc finger protein)
- F16B12.6 (DUF7747 domain-containing protein)
- F21D5.9 (C2H2-type domain-containing protein)
- F38C2.7 (C3H1-type domain-containing protein)
- fkh-4 (Forkhead box protein fkh-4)
- gadr-1 (pseudo)
- glp-1 (glp-1/Notch intracellular domain)
- his-72 (Histone H3.3 type 2)
- hlh-1 (Myoblast determination protein 1 homolog)
- hlh-26 (Helix-loop-helix protein 26)
- hlh-3 (Helix-loop-helix protein 3)
- hmg-1.2 (High mobility group protein 1.2)
- hmg-11 (HMG)
- hnd-1 (Hand transcription factor 1)
- hsp-3 (Heat shock 70 kDa protein C)
- irx-1 (Putative iroquois-class homeodomain protein irx-1)
- isw-1 (Chromatin-remodeling complex ATPase chain isw-1)
- lin-1 (ETS domain-containing protein)
- lin-11 (Protein lin-11)
- lin-13 (Zinc finger protein lin-13)
- lin-26 (Transcription factor lin-26)
- lin-39 (Homeobox protein lin-39)
- lir-2 (C2H2-type domain-containing protein)
- lsy-27 (Zinc finger protein lsy-27)
- mab-5 (Homeobox protein mab-5)
- madf-10 (MADF domain-containing protein)
- mep-1 (MOG interacting and ectopic P-granules protein 1)
- mir-57 (ncRNA)
- mml-1 (BHLH domain-containing protein;Protein WBSCR14 homolog)
- moe-3 (CCCH-type zinc finger protein moe-3)
- myrf-2 (Myelin regulatory factor homolog 2, N-terminal)
- nfyb-1 (Nuclear transcription factor Y subunit nfyb-1)
- nhr-2 (Nuclear hormone receptor family member nhr-2)
- nhr-25 (Nuclear hormone receptor family member nhr-25)
- nhr-57 (Nuclear hormone receptor family member nhr-57)
- nhr-68 (NR LBD domain-containing protein;Nuclear hormone receptor family member nhr-68)
- nhr-69 (Nuclear hormone receptor family member nhr-69)
- nhr-79 (Nuclear hormone receptor family member nhr-79;Nuclear receptor domain-containing protein)
- nob-1 (Homeobox protein nob-1)
- pal-1 (Homeobox protein pal-1)
- pax-3 (Paired box protein 3 homolog)
- pbrm-1 (Bromo domain-containing protein;HMG box domain-containing protein)
- pes-1 (Forkhead box protein pes-1)
- pgp-2 (ABC-type xenobiotic transporter)
- pgp-3 (Multidrug resistance protein pgp-3)
- pha-4 (Defective pharyngeal development protein 4)
- R144.3 (C2H2-type domain-containing protein)
- rbm-26 (C3H1-type domain-containing protein;RRM domain-containing protein)
- ref-1 (Regulator of fusion ref-1)
- ref-2 (Zinc finger transcription factor ref-2)
- saeg-2 (Suppressor of activated egl-4 protein 2)
- sdc-2 (Sex determination and dosage compensation protein sdc-2)
- sdz-28 (BTB domain-containing protein)
- sdz-38 (C2H2-type domain-containing protein)
- sea-1 (T-box transcription factor 18)
- skr-8 (Skp1-related protein)
- sma-9 (Transcription factor sma-9)
- sup-37 (C2H2-type domain-containing protein)
- swsn-7 (ARID domain-containing protein;SWI/SNF chromatin remodeling complex subunit swsn-7)
- T22C8.3 (C2H2-type domain-containing protein)
- tbx-11 (Putative T-box protein 11)
- tbx-37 (T-box protein 37)
- tbx-38 (T-box protein 38)
- tbx-8 (T-box transcription factor tbx-8)
- tbx-9 (T-box transcription factor tbx-9)
- tlp-1 (Zinc finger protein tlp-1)
- tps-2 (Alpha,alpha-trehalose-phosphate synthase;Trehalose-6-phosphate phosphatase C-terminal domain-containing protein)
- unc-130 (Forkhead box protein unc-130)
- vab-7 (Homeobox protein vab-7)
- zip-9 (BZIP domain-containing protein)
- ZK185.1 (C2H2-type domain-containing protein;Coiled-coil domain-containing protein 52)

Life stage: 162 min post first-cleavage Ce
The time period encompassing the 162nd minute post first cleavage at 20 Centigrade with respect to Sulston's lineage tree.
Identifier: WBls:0000273
Parent terms: is a occurrent; is a C. elegans life stage occurring during gastrulation; part of gastrulating embryo Ce
